Gene set: obesity
Species: Homo sapiens
Database: Harmonizome dataset DISEASES Experimental Gene-Disease Association Evidence Scores
Description: An eating-related disorder in which excess body fat has accumulated to such an extent that health may be negatively affected. It is commonly defined as a body mass index (weight divided by height squared) of 30 kg/m2 or higher.. A status with BODY WEIGHT that is grossly above the acceptable or desirable weight, usually due to accumulation of excess FATS in the body. The standards may vary with age, sex, genetic or cultural background. In the BODY MASS INDEX, a BMI greater than 30.0 kg/m2 is considered obese, and a BMI greater than 40.0 kg/m2 is considered morbidly obese (MORBID OBESITY). (Experimental Factor Ontology, EFO_0001073)
Set type: disease
Association: gene-disease associations by integrating evidence from experimental studies
Measurement: genetic association by data aggregation from genome-wide association and other genetic association studies

Genes (105):
- COBLL1 (cordon-bleu WH2 repeat protein like 1)
- RSPO3 (R-spondin 3)
- VEGFA (vascular endothelial growth factor A)
- TBX15 (T-box transcription factor 15)
- NFE2L3 (NFE2 like bZIP transcription factor 3)
- DNM3 (dynamin 3)
- PIGC (phosphatidylinositol glycan anchor biosynthesis class C)
- ITPR2 (inositol 1,4,5-trisphosphate receptor type 2)
- LIN7C (lin-7 cell polarity scaffold C)
- ADAMTS9 (ADAM metallopeptidase with thrombospondin type 1 motif 9)
- GNPDA2 (glucosamine-6-phosphate deaminase 2)
- HOXC13 (homeobox C13)
- TFAP2B (transcription factor AP-2 beta)
- ZNRF3 (zinc and ring finger 3)
- SH2B1 (SH2B adaptor protein 1)
- KCNMA1 (potassium calcium-activated channel subfamily M alpha 1)
- NISCH (nischarin)
- OLFM4 (olfactomedin 4)
- CPEB4 (cytoplasmic polyadenylation element binding protein 4)
- HOXB5 (homeobox B5)
- MTCH2 (mitochondrial carrier 2)
- MSRA (methionine sulfoxide reductase A)
- PAX5 (paired box 5)
- KCTD15 (potassium channel tetramerization domain containing 15)
- RPS17P5 (ribosomal protein S17 pseudogene 5)
- SLC30A10 (solute carrier family 30 member 10)
- NCAM2 (neural cell adhesion molecule 2)
- MRPS22 (mitochondrial ribosomal protein S22)
- NRXN3 (neurexin 3)
- NEGR1 (neuronal growth regulator 1)
- SPRY2 (sprouty RTK signaling antagonist 2)
- ASAH1 (N-acylsphingosine amidohydrolase 1)
- FTO (FTO alpha-ketoglutarate dependent dioxygenase)
- PKHD1 (PKHD1 ciliary IPT domain containing fibrocystin/polyductin)
- CHD2 (chromodomain helicase DNA binding protein 2)
- GDAP1 (ganglioside induced differentiation associated protein 1)
- INHBB (inhibin subunit beta B)
- MC4R (melanocortin 4 receptor)
- ARG1 (arginase 1)
- NPC1 (NPC intracellular cholesterol transporter 1)
- TBCE (tubulin folding cofactor E)
- BCDIN3D (BCDIN3 domain containing RNA methyltransferase)
- SOX6 (SRY-box transcription factor 6)
- TTC28 (tetratricopeptide repeat domain 28)
- PCDH9 (protocadherin 9)
- LHFPL3 (LHFPL tetraspan subfamily member 3)
- WWOX (WW domain containing oxidoreductase)
- ZNF248 (zinc finger protein 248)
- ATP2A1 (ATPase sarcoplasmic/endoplasmic reticulum Ca2+ transporting 1)
- SV2C (synaptic vesicle glycoprotein 2C)
- ALPK1 (alpha kinase 1)
- EML6 (EMAP like 6)
- CMYA5 (cardiomyopathy associated 5)
- ITPR3 (inositol 1,4,5-trisphosphate receptor type 3)
- STK33 (serine/threonine kinase 33)
- FAIM2 (Fas apoptotic inhibitory molecule 2)
- CAMK1G (calcium/calmodulin dependent protein kinase IG)
- MAP1A (microtubule associated protein 1A)
- SFRP2 (secreted frizzled related protein 2)
- DARS1 (aspartyl-tRNA synthetase 1)
- CDH12 (cadherin 12)
- EIF4E3 (eukaryotic translation initiation factor 4E family member 3)
- HOXB1 (homeobox B1)
- EXOC4 (exocyst complex component 4)
- ANO3 (anoctamin 3)
- PKP1 (plakophilin 1)
- COL21A1 (collagen type XXI alpha 1 chain)
- APOC1 (apolipoprotein C1)
- RARB (retinoic acid receptor beta)
- ANKDD1B (ankyrin repeat and death domain containing 1B)
- MEX3B (mex-3 RNA binding family member B)
- LCT (lactase)
- FBN2 (fibrillin 2)
- LRRFIP1 (LRR binding FLII interacting protein 1)
- MDFIC (MyoD family inhibitor domain containing)
- MACROD2 (mono-ADP ribosylhydrolase 2)
- DIRAS2 (DIRAS family GTPase 2)
- PFKP (phosphofructokinase, platelet)
- KDM4C (lysine demethylase 4C)
- OVCH2 (ovochymase 2)
- NAALADL2 (N-acetylated alpha-linked acidic dipeptidase like 2)
- RGS6 (regulator of G protein signaling 6)
- RFTN1 (raftlin, lipid raft linker 1)
- PALD1 (phosphatase domain containing paladin 1)
- ARHGAP12 (Rho GTPase activating protein 12)
- MLN (motilin)
- ST3GAL1 (ST3 beta-galactoside alpha-2,3-sialyltransferase 1)
- HDAC4 (histone deacetylase 4)
- THEMIS (thymocyte selection associated)
- FAT1 (FAT atypical cadherin 1)
- TRUB2 (TruB pseudouridine synthase family member 2)
- KCTD8 (potassium channel tetramerization domain containing 8)
- IFIT1 (interferon induced protein with tetratricopeptide repeats 1)
- LIPA (lipase A, lysosomal acid type)
- IFITM8P (interferon induced transmembrane protein 8 pseudogene)
- POC5 (POC5 centriolar protein)
- SHOC1 (shortage in chiasmata 1)
- INO80D (INO80 complex subunit D)
- CYB5R2 (cytochrome b5 reductase 2)
- ENPP2 (ectonucleotide pyrophosphatase/phosphodiesterase 2)
- HCN4 (hyperpolarization activated cyclic nucleotide gated potassium channel 4)
- NRXN1 (neurexin 1)
- CFAP418 (cilia and flagella associated protein 418)
- HOXB3 (homeobox B3)
- SACK1B (scaffolding CK1 anchoring protein B)
